Organism: Canis lupus familiaris
Source: Gene Ontology annotations
Aspect: molecular function
Evidence codes: IEA electronic annotation

Genes annotated directly (1):
- AARS2 (alanyl-tRNA synthetase 2, mitochondrial): enables, IEA

GO term: peptide lactyltransferase (ATP-dependent) activity
Catalysis of the reaction: lactate + ATP + L-lysyl-[protein] = N(6)-lactoyl-L-lysyl-[protein]+ AMP + diphosphate. Can also act on free lactate.
Identifier: GO:0141207
Synonyms: peptide lactyltransferase (ATP dependent) activity
Parent terms: is a ligase activity, forming phosphoric ester bonds; is a catalytic activity, acting on a protein
